Organism: Homo sapiens
Source: Rat Genome Database disease ontology annotations
Evidence codes: EXP inferred from experiment; IAGP association of genotype and phenotype; IDA direct assay; IEP expression pattern; ISO sequence orthology; ISS sequence or structural similarity

Genes annotated directly (29):
- ABCC10 (ATP binding cassette subfamily C member 10): IAGP from ClinVar PMID:19877282
- ABCD3 (ATP binding cassette subfamily D member 3): EXP from CTD PMID:1301993 | susceptibility, IAGP PMID:1301993
- CYP27A1 (cytochrome P450 family 27 subfamily A member 1): ISO PMID:14673138
- FRS3 (fibroblast growth factor receptor substrate 3): IAGP from ClinVar PMID:19877282
- GATAD1 (GATA zinc finger domain containing 1): IAGP from ClinVar PMID:21031596; IAGP from ClinVar PMID:25741868; IAGP from ClinVar PMID:28492532
- HSD17B4 (hydroxysteroid 17-beta dehydrogenase 4): EXP from CTD PMID:10343282
- IL2 (interleukin 2): IEP PMID:21888010
- LOC129998796: IAGP from ClinVar PMID:28492532
- MAD2L1BP (MAD2L1 binding protein): IAGP from ClinVar PMID:19877282
- MRPS10 (mitochondrial ribosomal protein S10): IAGP from ClinVar PMID:19877282
- NR5A1 (nuclear receptor subfamily 5 group A member 1): IAGP PMID:16141001
- PEX1 (peroxisomal biogenesis factor 1): EXP from CTD PMID:10447258; IAGP from ClinVar; IAGP from ClinVar PMID:10447258; 22 more
- PEX10 (peroxisomal biogenesis factor 10): EXP from CTD PMID:10862081; IAGP from ClinVar; IAGP from ClinVar PMID:10862081; 9 more
- PEX11B (peroxisomal biogenesis factor 11 beta): ISS from MouseDO
- PEX12 (peroxisomal biogenesis factor 12): EXP from CTD PMID:26319495; IAGP from ClinVar PMID:10527683; IAGP from ClinVar PMID:14571262; 1 more
- PEX13 (peroxisomal biogenesis factor 13): EXP from CTD PMID:10332040; IAGP from ClinVar PMID:10332040
- PEX14 (peroxisomal biogenesis factor 14): EXP from CTD PMID:15146459
- PEX16 (peroxisomal biogenesis factor 16): EXP from CTD PMID:11890679; IAGP from ClinVar PMID:11890679; IAGP from ClinVar PMID:20647552; 2 more
- PEX19 (peroxisomal biogenesis factor 19): EXP from CTD PMID:10051604
- PEX2 (peroxisomal biogenesis factor 2): EXP from CTD PMID:1546315; IAGP from ClinVar; IAGP from ClinVar PMID:10528859; 7 more
- PEX26 (peroxisomal biogenesis factor 26): EXP from CTD PMID:12851857
- PEX3 (peroxisomal biogenesis factor 3): EXP from CTD PMID:10942428
- PEX5 (peroxisomal biogenesis factor 5): IAGP from ClinVar PMID:25741868; IAGP from ClinVar PMID:28492532; ISO PMID:11583975; 2 more
- PEX6 (peroxisomal biogenesis factor 6): EXP from CTD PMID:10408779; IAGP from ClinVar; IAGP from ClinVar PMID:10408779; 12 more
- PHYH (phytanoyl-CoA 2-hydroxylase): IDA PMID:10709665; IDA PMID:8954107
- POLH (DNA polymerase eta): IAGP from ClinVar PMID:19877282
- PPP2R5D (protein phosphatase 2 regulatory subunit B'delta): IAGP from ClinVar PMID:19877282
- SCP2 (sterol carrier protein 2): IEP PMID:3555624
- TREM2 (triggering receptor expressed on myeloid cells 2): IAGP from ClinVar PMID:19877282

Further genes annotated to more specific terms (2):
CFI, MMUT

Disease: Zellweger syndrome
A peroxisomal biogenesis disorder that is characterized by severe neurologic dysfunction, craniofacial abnormalities, and liver dysfunction, and biochemically by the absence of peroxisome and that has material basis in autosomal recessive inheritance of a mutation in the peroxisome biogenesis factor (PEX) genes.
Identifier: DOID:905
Synonyms: cerebro hepato renal syndrome; cerebrohepatorenal syndrome; congenital iron overload; PBD, ZSS; peroxisome biogenesis disorders, Zellweger syndrome spectrum; Zellweger's syndrome
Parent terms: is a autosomal recessive disease; is a peroxisomal biogenesis disorder; is a syndrome; is a liver disease; is a kidney disease; is a Metabolic Brain Diseases, Inborn; is a Multiple Abnormalities
Child terms with annotated genes: peroxisome biogenesis disorder 1A (5); peroxisome biogenesis disorder 2A (1); peroxisome biogenesis disorder 3A (1); peroxisome biogenesis disorder 4A (5); peroxisome biogenesis disorder 5A (1); peroxisome biogenesis disorder 6A (1); peroxisome biogenesis disorder 7A (1); peroxisome biogenesis disorder 8A (2); peroxisome biogenesis disorder 10A (1); peroxisome biogenesis disorder 11A (1); peroxisome biogenesis disorder 12A (1); peroxisome biogenesis disorder 13A (1); Cerebrohepatorenal Syndrome, Variant Types (1); Zellweger Leukodystrophy (2)
